# alpha-(1->3)-fucosyltransferase activity

Organism: Homo sapiens
Source: Harmonizome dataset GO Molecular Function Annotations 2023
Set type: molecular function
Association: gene-molecular function associations from curated gene annotations
Measurement: association by literature curation

Catalysis of the transfer of an L-fucosyl group from GDP-beta-L-fucose to an acceptor molecule to form an alpha-(1->6) linkage. (Gene Ontology, GO_0046920)

Genes (8):
FUT3, FUT4, FUT5, FUT6, FUT7, FUT9, POFUT3, POFUT4

Link: http://amigo.geneontology.org/amigo/term/GO:0046920
